Organism: Homo sapiens
Source: miEAA, miRTarBase mature

microRNAs (1):
hsa-miR-215-5p

microRNA set: GPANK1
